Transcription factor: HNF4A (hepatocyte nuclear factor 4 alpha)
Species: Homo sapiens
Database: ChEA3, ARCHS4 co-expression library
Content: the 300 genes whose expression follows the factor's most closely across public RNA-seq samples

Co-expressed genes (300):
FABP1, VIL1, NR1I2, SEMA4G, SLC39A5, EPS8L3, SERPINF2, MOGAT2, LGALS4, TRIM15, MTTP, CDH17, CDHR5, SERPIND1, GJB1, CDHR2, CES2, SELENOP, GPA33, F2, MUC13, ITIH3, APOB, A1CF, ENTPD5,
ITIH2, GUCY2C, PROC, CYP4F12, APOH, CLRN3, CDX1, MISP, ASGR1, CREB3L3, KRT20, PRAP1, CYP4F2, MYO1A, ABCG8, PAH, ALB, CLCA1, CYP2C18, PHGR1, ALDOB, C2, PCK1, MST1, SERPINA1,
IHH, AMN, BTNL3, TSPAN8, SLC28A1, MEP1A, PCK2, MAT1A, GBA3, C5, ADH6, PRR15L, G6PC1, KHK, MST1P2, ISX, ADH1C, AHSG, USH1C, PLS1, ASGR2, TF, FMO5, HPN, FTCD,
RAB17, FOXA3, NHERF4, CHP2, ZG16, HSD11B2, MLXIPL, ITIH1, SLC5A9, PBLD, BAIAP2L2, SLC17A4, SLC2A2, VTN, SERPINA11, TMIGD1, F7, MYH14, XPNPEP2, TMEM45B, CEACAM1, PLG, AGXT, FGFR4, ERBB3,
CGN, HNF4G, PTPRH, FGA, SLC5A1, MUC17, DQX1, MUC3A, TST, EPCAM, HPX, ANPEP, CFI, GUCA2A, CPB2, ABCC6, F11, ITIH4, EPS8L2, TM6SF2, SI, BTNL8, SLC22A7, SLC6A19, GPT,
HYAL1, SLC39A14, SERPINA4, RNF128, HMGCS2, ENTPD8, ACE2, CAPN5, ENPEP, C4A, C8A, DPEP1, PRODH2, SERPINC1, C8B, ABCG5, ORM2, GLYCTK, CCL15-CCL14, GSTA1, FAM3D, OTC, DUSP9, GPX2, SERPINA7,
SLC38A3, EHHADH, APOC4-APOC2, CYP2C9, AKR7A3, ACSM2B, HEPH, SLC23A1, ANG, SDCBP2, HKDC1, APOC3, SMLR1, F5, HHLA2, BAAT, REEP6, SLC9A3, SULT2A1, FUT3, HAO1, ADGRG7, ACSL5, MYO1D, TMPRSS6,
AGT, SLC15A1, SERPINA5, CDX2, TMEM82, HRG, INHBC, F9, B3GNT3, SGK2, RRBP1, PPP1R14D, NR1H4, DPYS, F12, SLC7A9, BHMT2, MEP1B, GCNT3, KNG1, ARHGEF16, ST6GALNAC1, TMEM176A, AOX1, ACSM2A,
SLC26A3, C3, CLDN7, SLC10A2, TM4SF20, DHRS11, GNA11, CHDH, SLC17A2, FABP2, DGAT1, HABP2, ANKS4B, PLA2G12B, CPN2, F13B, CYP2A6, CYP8B1, ACY1, BHMT, EPHX2, RBP2, CYP2D6, SERPINA10, MTMR11,
TDO2, FGG, GUCA2B, ACOX1, C8G, A1BG, PLEKHG6, FGL1, LRRC19, CYP3A4, CYP4A11, SEC16B, AFM, CFB, AGFG2, PLA2G2A, ANGPTL3, NXPE4, AMBP, ANO9, APOBEC1, TMEM54, NXPE1, MTND4P20, CPO,
REG4, CYP3A5, DEFA6, SLC13A2, TMEM176B, MBL2, ATP8B1, ADAMDEC1, APOC1, PON1, CYP2B6, MAOA, HGFAC, HPD, TTC38, TJP3, GMDS, HGD, C3P1, CYP2J2, ACE, ASL, CP, COL27A1, CFHR1,
TRIM31, C6, PIPOX, IL22RA1, PRR15, CEACAM5, CDC42EP5, APOA5, CYP2E1, SPINK4, EPB41L4B, LRP5, SLCO1B1, HSD17B6, AADAC, CYP4A22, ENPP7, TMEM37, CFHR2, GCKR, CES3, ST14, TMEM253, RBP4, ARG1
